GO term: Pyrin domain binding
Species: Mus musculus
Database: Gene Ontology annotations
Description: Binding to a Pyrin (PAAD/DAPIN) domain, a protein-protein interaction domain that has the same fold as the Death domain.
Identifier: GO:0032090
Synonyms: DAPIN domain binding; PAAD domain binding
Parent terms: is a protein domain specific binding
Aspect: molecular function
Evidence codes: IEA electronic annotation; ISO sequence orthology; ISS sequence or structural similarity

Genes annotated directly (2):
- Pycard (PYD and CARD domain containing): enables, ISS; IEA; ISO
- Nlrp2 (NLR family, pyrin domain containing 2): enables, ISO
